# ZNF772 (zinc finger protein 772)

Organism: Homo sapiens
Source: ChEA3 tissue library, pancreas
Content: genes co-expressed with the factor in samples of this tissue

Co-expressed genes (300):
EXOC8 FAM169A PCDHAC1 LIN7C PEG3 SLC39A9 NALCN RGS22 SKIC3 ZZZ3 ZNF329 NRXN1 MAP3K4 FOCAD LNPEP CNTN1 MSANTD4 KLHL11 APPBP2 PRKAR1A CYP51A1 TP53BP1 ULK4 BIRC6 ZNF134
ZDBF2 SYP WNK3 NDUFS1 UBE3A TULP4 NECAP1 PALS2 PNMA2 LNPK EIF4A2 SVOP ATP6V1A PCDHAC2 CDS2 NOL4 TMED8 RIMS2 ZNF304 CLASP2 DPYSL2 GOLM2 UBR1 SLC7A14 EPB41L5
ZNF543 ZNF844 ZBTB41 DNAJC3 RIMBP3C WDR7 MIB1 GALNT13 ZNF28 COPB1 ARFGEF2 PTK2 NBAS PPP1R9A RP11-407N17.3 ZNF776 CSRNP3 PNMA8A COG6 SAR1B KCNB2 PPM1K SLC8A1 PLPPR4 ZNF468
GPR180 CADPS TRIM2 HCFC2 SLC33A1 SNX13 CACUL1 DENND4C DMXL1 FAM135B DMXL2 CAND1 GDAP1 RLIM SMU1 PSEN2 DOP1A SELENOI ZFYVE9 ZNF483 RANBP2 ASCC3 ZNF252P ENPP1 ADGRV1
FITM2 ZBED6 SLC16A9 ZNF510 COG3 HAPSTR1 GPR158 HACD3 ZNF451 ZNF407 FAM171B BTBD3 TRPM7 FSTL5 HLCS TSPYL3 NAP1L3 ATP10D CHRNB2 HERC1 FAM135A IFT70A RAB3GAP1 ASTN1 PANK3
TIAM1 MTMR7 TM9SF2 SMAD5 DZIP3 SYNJ2BP GPRASP2 ACOX1 TXNDC15 ZDHHC21 ALCAM ASXL3 ZNF460 CTD-2554C21.2 STXBP5L NECTIN3 PAFAH1B2 FNDC3A TMEM132D ITCH DNAJC10 RANBP6 PDE4DIP ZKSCAN7 SMAD4
FAN1 NLGN1 ZNF441 HRNR ARL1 DNAJC14 SLC7A2 CDH18 ZNF548 MGA GRIA2 ARFGEF3 UBE2W ZNF24 IBTK ARHGAP5 LRBA MATR3 HS6ST3 PDE3B ENPP4 SLC30A9 VPS13C BLTP1 TMEM178B
CACNA1B ZNF264 AMER3 PCNX1 LMBRD2 LONP2 ZNF627 MAP3K15 RETREG3 EAF1 MYO3A DNAJB14 CLOCK SLC4A10 PLCG2 ANKEF1 SLC9D1 SRBD1 HMGCLL1 ZNF525 GPD2 MEI4 ERCC6L2 ZDHHC2 DCAF16
ENSA ATRNL1 FBXL4 INPP5F FAM20B RCAN3 ZNF813 UNC79 BMPR1A SPCS3 ARHGEF9 ZC3H14 ELP1 YIPF6 CIPC SPAST CANX CALM1 TNKS SSR3 TOGARAM1 HECTD1 CASD1 PAK3 ZNF551
MIGA1 UBR3 ZNF649 ZNF81 TSPYL5 SCAMP1 RAB9B DSCAM PAFAH1B1 CSNK1G1 RGPD8 APC ATMIN UNC80 SLC25A46 TYW2 HIPK3 GFPT1 AZIN1 PCM1 SEMA5A NBEA PUS7L FBXL5 SEC23B
FRRS1L MFAP3 MED23 TOR1AIP2 ZNF418 KANSL1L EPM2AIP1 CHM USP34 HSPA13 RP11-1280N14.3 PAM DYRK1A PTPRT SIM1 TNR SRP54 LCORL PRKCE PPM1H ZNF717 ZNF549 SLC35A5 ZBTB37 FRS2
CLSTN2 ILDR2 LPGAT1 RALGAPA1 RADX ENPP2 ELP3 ST18 UFM1 SOX5 EIF4B SSR1 TMEM263 RBM39 MAGT1 ANO5 GALK2 BCLAF1 SLC25A51 RAB33B LEMD3 POLR2B SEC22B ARPP19 NAA30
